# MASA SYNDROME (disorder)

Organism: Homo sapiens
Source: Enrichr library DisGeNET
Set type: genes associated with a disease
Resource: https://www.disgenet.org

Genes (10):
CHL1 CALM1 CANX CALM3 ENOPH1 CALM2 L1CAM KRIT1 CAMKMT F8
